Organism: Homo sapiens
Source: Harmonizome dataset HPO Gene-Disease Associations
Set type: phenotype
Association: gene-phenotype associations by mapping disease genes to disease phenotypes
Measurement: association by data aggregation

Genes (11):
DNAJB6, DPM3, FHL1, GNE, MATR3, MYOT, TCAP, TIA1, TNPO3, TTN, VCP

Gene list: rimmed vacuoles
Presence of abnormal vacuoles (membrane-bound organelles) in the sarcolemma. On histological staining with hematoxylin and eosin, rimmed vacuoles are popcorn-like clear vacuoles with a densely blue rim. The vacuoles are often associated with cytoplasmic and occasionally intranuclear eosinophilic inclusions. (Human Phenotype Ontology, HP_0003805)
Link: http://compbio.charite.de/hpoweb/showterm?id=HP:0003805
